Organism: Homo sapiens
Source: CellMarker 2.0
Tissue: Breast
Condition: Triple-negative breast cancer

Marker genes (3):
- CD4 (CD4 molecule): experiment (PMID 32285442)
- CD40LG (CD40 ligand): experiment (PMID 32790115)
- IL7R (interleukin 7 receptor): experiment (PMID 32790115)

Cell type: CD4+ T cell, Breast, Triple-negative breast cancer
Cell Ontology: CL:0000624
Papers: Development and validation of a stromal immune phenotype classifier for predicting immune activity and prognosis in triple-negative breast cancer. International journal of cancer 2020 (PMID 32285442) | Stromal cell diversity associated with immune evasion in human triple-negative breast cancer. The EMBO journal 2020 (PMID 32790115)
